Organism: Homo sapiens
Source: Probes & Drugs

Targets (4):
- PIK3CB (phosphatidylinositol-4,5-bisphosphate 3-kinase catalytic subunit beta): inhibitor; biochemical pActivity 7.49
- PIK3C3 (phosphatidylinositol 3-kinase catalytic subunit type 3): inhibitor; biochemical pActivity 6.04
- PIK3CD (phosphatidylinositol-4,5-bisphosphate 3-kinase catalytic subunit delta): inhibitor; biochemical pActivity 6.82
- PIK3CA (phosphatidylinositol-4,5-bisphosphate 3-kinase catalytic subunit alpha): inhibitor; biochemical pActivity 6.73

Compound: GSK2297099
